Organism: Rattus norvegicus
Source: Gene Ontology annotations
Aspect: molecular function
Evidence codes: IBA biological aspect of ancestor; IDA direct assay; IEA electronic annotation; IMP mutant phenotype; ISO sequence orthology; ISS sequence or structural similarity; NAS non-traceable author statement

Genes annotated directly (40):
- Adcy2 (adenylate cyclase 2): enables, IDA PMID:10427002
- Akp3 (alkaline phosphatase 3, intestine, not Mn requiring): enables, IDA PMID:15885097
- Alpi (alkaline phosphatase, intestinal): enables, IDA PMID:15885097; IDA PMID:24076154
- Arf1 (ARF GTPase 1): enables, IDA PMID:7552752; ISO
- Bpnt1 (3'(2'), 5'-bisphosphate nucleotidase 1): enables, IDA PMID:11812139
- Cdc42bpa (CDC42 binding protein kinase alpha): enables, IDA PMID:9418861; ISO
- Cib1 (calcium and integrin binding 1): enables, IBA
- Cib2 (calcium and integrin binding family member 2): enables, ISS; IBA; ISO
- Cib3 (calcium and integrin binding family member 3): enables, IBA; IEA; ISO
- Cib4 (calcium and integrin binding family member 4): enables, IBA; IEA; ISO
- Csnk1a1 (casein kinase 1, alpha 1): enables, IDA PMID:8973207
- Dck (deoxycytidine kinase): enables, IDA PMID:8305745
- Dut (deoxyuridine triphosphatase): enables, IEA; IBA
- Ephx2 (epoxide hydrolase 2): enables, IMP PMID:12574508; IBA; ISO
- Fen1 (flap structure-specific endonuclease 1): enables, IBA; IEA; ISO
- Gck (glucokinase): enables, IDA PMID:12513690
- Gnai1 (G protein subunit alpha i1): enables, IDA PMID:19703466; IMP PMID:8073283; IMP PMID:8939752
- Hprt1 (hypoxanthine phosphoribosyltransferase 1): enables, IBA; ISO
- Idh2 (isocitrate dehydrogenase (NADP(+)) 2): enables, IEA; ISS
- Impa1 (inositol monophosphatase 1): enables, IDA PMID:9462881; ISO
- Map2k7 (mitogen activated protein kinase kinase 7): enables, IDA PMID:10051439; IEA; ISO
- Mark1 (microtubule affinity regulating kinase 1): enables, IDA PMID:9108484; ISO
- Mast1 (microtubule associated serine/threonine kinase 1): enables, IEA; ISS
- Mat1a (methionine adenosyltransferase 1A): enables, IDA PMID:12888348
- Msh2 (mutS homolog 2): contributes to, ISO
- Msh6 (mutS homolog 6): contributes to, IEA; ISO
- Mvk (mevalonate kinase): enables, IDA PMID:11877411
- Ncs1 (neuronal calcium sensor 1): enables, IDA PMID:18199453
- Nuak2 (NUAK family kinase 2): enables, IDA PMID:11284715; ISO
- P2rx7 (purinergic receptor P2X 7): enables, IDA PMID:17394459
- Pck1 (phosphoenolpyruvate carboxykinase 1): enables, ISO; ISS PMID:11851336
- Pdp1 (pyruvate dehydrogenase phosphatase catalytic subunit 1): enables, IDA PMID:17532339
- Prps1 (phosphoribosyl pyrophosphate synthetase 1): enables, IDA PMID:1651917; IDA PMID:9348095; IDA PMID:9748490; IEA
- Prps2 (phosphoribosyl pyrophosphate synthetase 2): enables, IDA PMID:1651917; IDA PMID:9348095; IDA PMID:9748490; IEA
- Psph (phosphoserine phosphatase): enables, ISS; IBA; IEA; ISO
- Snrk (SNF related kinase): enables, IDA PMID:8654423; IEA; ISO
- Srr (serine racemase): enables, IDA PMID:20106978; IBA; IEA; ISO
- Thtpa (thiamine triphosphatase): enables, ISS; IBA; ISO
- Tkt (transketolase): enables, IDA PMID:16116031; ISO
- Wnk1 (WNK lysine deficient protein kinase 1): enables, IMP PMID:10828064

Genes annotated directly: enables, ISS; IEA; ISO (6):
- Dhx36 (DEAH-box helicase 36)
- Gclc (glutamate-cysteine ligase, catalytic subunit)
- Nudt19 (nudix hydrolase 19)
- Nudt3 (nudix hydrolase 3)
- Pdcd6 (programmed cell death 6)
- Tppp (tubulin polymerization promoting protein)

Genes annotated directly: enables, IEA (78):
Adcy1, Adcy10, Adcy7, Adcy9, Adpgk, Adprhl1, Adss1, Adss2, Atp10a, Atp10b, Atp10d, Atp11a, Atp11b, Atp11c, Atp8a1, Atp8a2, Atp8b1, Atp8b2, Atp8b3, Atp8b4, Atp8b5, Atp9a, Atp9b, Comt, Drg1,
Drg2, Eno1, Eno2, Eno3, Eno4, Enoph1, ENSRNOG00000063421, Farsb, Fn3krp, Gtpbp10, Gtpbp6, Hacl2, Idh3b, Irak4, Itpk1, Map3k7, Map3k8, Mast3, Mast4, Mtg2, Nt5c1b, Nt5c3a, Nt5c3b, Pgm2, Pgm3,
Pgm5, Pklr, Pkm, Pkml1, Polh, Poli, Polk, Ppa1, Ppa2, Ppm1a, Ppm1b, Ppm1n, Prps1l1, Prps1l3, Prpsap1, Prpsap2, Rev1, Rnaseh1, Rps6ka1, Rps6ka2, Rps6ka3, Rps6ka4, Rps6ka5, Rps6ka6, Sucla2,
Suclg2, Wee1, Wee2

Genes annotated directly: enables, ISS; ISO (24):
- Xylt2 (xylosyltransferase 2)
- Sphk1 (sphingosine kinase 1)
- Top2a (DNA topoisomerase II alpha)
- Plscr1 (phospholipid scramblase 1)
- Rexo2 (RNA exonuclease 2)
- Prkacb (protein kinase cAMP-activated catalytic subunit beta)
- Nudt5 (nudix hydrolase 5)
- Cdc123 (cell division cycle 123)
- Me1 (malic enzyme 1)
- Rhot2 (ras homolog family member T2)
- Rnf135 (ring finger protein 135)
- Gss (glutathione synthetase)
- Dctpp1 (dCTP pyrophosphatase 1)
- Tdp2 (tyrosyl-DNA phosphodiesterase 2)
- Nek6 (NIMA-related kinase 6)
- Rhot1 (ras homolog family member T1)
- Ilk (integrin-linked kinase)
- Pdxp (pyridoxal phosphatase)
- Ran (RAN, member RAS oncogene family)
- Plscr3 (phospholipid scramblase 3)
- Clybl (citramalyl-CoA lyase)
- Mark2 (microtubule affinity regulating kinase 2)
- Dxo (decapping exoribonuclease)
- Hpgds (hematopoietic prostaglandin D synthase)

Genes annotated directly: enables, IEA; ISO (50):
Xxylt1 Extl3 Srpk1 Lats1 Tssk4 Nudt12 Trex2 Mast2 Tssk2 Tssk3 Cdc42bpg Endov Nt5c1a Mthfd2 Cerk Polm Gem Rp2 Lrrk2 Srpk2 Mtpap Ern2 Snca Thg1l Tssk1b
Abl2 Uba2 Nim1k Eya2 Pif1 Trex1 Pgm1 Stk38 Pink1 Tssk6 Irak3 Angel2 Map3k20 Hacl1 Stk4 Adprs Sik2 Ankle1 Polq Mapk12 Abl1 Brsk1 Dis3l2 Ern1 Map3k6

Genes annotated directly: enables, ISO (42):
- Endog (endonuclease G)
- Prkaca (protein kinase cAMP-activated catalytic subunit alpha)
- Pgp (phosphoglycolate phosphatase)
- Foxk2 (forkhead box K2)
- Prim1 (DNA primase subunit 1)
- Nudt16 (nudix hydrolase 16)
- Arl3 (ARF like GTPase 3)
- Stk3 (serine/threonine kinase 3)
- Cdk2 (cyclin dependent kinase 2)
- Lig4 (DNA ligase 4)
- Sik3 (SIK family kinase 3)
- Dyrk2 (dual specificity tyrosine phosphorylation regulated kinase 2)
- Gen1 (GEN1 structure-specific endonuclease)
- Tesc (tescalcin)
- Polr2a (RNA polymerase II subunit A)
- Itgb1 (integrin subunit beta 1)
- Plk1 (polo-like kinase 1)
- Nme1 (NME/NM23 nucleoside diphosphate kinase 1)
- Rheb (Ras homolog, mTORC1 binding)
- Nudt7 (nudix hydrolase 7)
- Oxsr1 (oxidative stress responsive kinase 1)
- Morc2 (MORC family CW-type zinc finger 2)
- Hmgcl (3-hydroxy-3-methylglutaryl-CoA lyase)
- Dyrk3 (dual specificity tyrosine phosphorylation regulated kinase 3)
- Idi1 (isopentenyl-diphosphate delta isomerase 1)
- Brsk2 (BR serine/threonine kinase 2)
- Wrn (WRN RecQ like helicase)
- Polr3a (RNA polymerase III subunit A)
- Cilk1 (ciliogenesis associated kinase 1)
- Stk26 (serine/threonine kinase 26)
- Exd2 (exonuclease 3'-5' domain containing 2)
- Pde2a (phosphodiesterase 2A)
- Stk38l (serine/threonine kinase 38 like)
- Nlk (nemo like kinase)
- Nudt8 (nudix hydrolase 8)
- Septin4 (septin 4)
- Polr1a (RNA polymerase I subunit A)
- Rap2a (RAP2A, member of RAS oncogene family)
- Stk11 (serine/threonine kinase 11)
- Map3k5 (mitogen-activated protein kinase kinase kinase 5)
- Kcnip3 (potassium voltage-gated channel interacting protein 3)
- Tdg (thymine-DNA glycosylase)

Genes annotated directly: enables, ISS (5):
Cdc42bpb 4933405O20Rikl Farsa Tufm Fignl1

Genes annotated directly: enables, IEA; ISS; ISO (7):
Idh3a Idh1 Sik1 Adprh Aasdhppt Atp4a Idh3g

Complexes and other annotated entities (5):
- NMDA receptor complex, GluN1-GluN2B: enables, NAS PMID:19793963
- NMDA receptor complex, GluN1-GluN2A: enables, IDA PMID:22246434
- NMDA receptor complex, GluN1-GluN2D: enables, IDA PMID:22246434
- NMDA receptor complex, GluN1-GluN2A-GluN2B: enables, ISS
- NMDA receptor complex, GluN1-GluN2C: enables, IDA PMID:22246434

GO term: magnesium ion binding
Binding to a magnesium (Mg) ion.
Identifier: GO:0000287
Synonyms: magnesium binding; Mg binding
Parent terms: is a metal ion binding
